# LB831-BLC

Organism: Homo sapiens
Source: Harmonizome dataset GDSC Cell Line Gene Expression Profiles
Set type: cell line
Association: gene-cell line associations by differential expression of gene across cell lines
Measurement: gene expression by microarray

High expression (100):
YME1L1, SAA1, CCL5, SLC39A7, PDE4DIP, IFNGR1, SAA4, FKBP5, HTR2B, ORM1, SEC22B, PFDN2, FPR1, RWDD2A, CUL2, TLR2, KIF5B, NFYB, SCG5, DNAJB5, CD14, WHR1, TIPARP, PLA2G4C, TNFRSF11B,
PGM3, IER3IP1, DCN, HSD17B6, TRAF2, RNF5, TBC1D15, PKIG, CPM, FUCA1, DEDD, SARDH, OLFML2B, COPB2, NIT1, DRC9, RASA3, VAMP4, HSPB7, USP21, GLO1, PAMR1, SLC30A5, IL24, HOXD12,
DUSP12, TAB2, ZNF322P1, SLAMF8, MAP3K7, POGLUT2, ARF4, GPKOW, CCNC, ERBIN, SLC17A5, ARMC9, HBS1L, NUP153, PHF10, RIPK1, CYB5A, ATG3, SERPINB2, HSP90B1, PTGDS, ARFRP1, VAMP7, LMAN1, KLF9,
SCGB2A2, APOC3, FGF2, CADM3, POLR3F, ADM, MS4A12, ATF1, PCMT1, SCML1, GPN3, GHSR, DNAJB4, YIPF5, PIP, KRT34, MSRB2, MAOB, ZBTB38, SPANXC, CXCL6, GFPT2, DNAJB6, FAM8A1, CXCL1

Low expression (159):
CYP2D6, NUFIP1, TBX10, CINP, CNNM3, PAFAH1B3, BAIAP2, HNRNPU, SIRAL2, TLE2, TMED3, DOK4, NFYC, IGFLR1, TMC5, BTBD7, CABIN1, H2AC8, SBNO1, SOS1, EXOC7, DLEU1, KCNJ4, LIMK2, RCN3,
SETD1A, EEIG1, AMFR, CROCC, CCL21, WBP4, MRPS31, LCE2B, MEGF8, PTPRCAP, CD79B, WWP2, CPSF1, ITPK1, NUDT15, FIBP, RPLP1, CAPN5, DUS2, IL9R, ART1, UTF1, FBRS, SYN2, RFPL1S,
GPC6, TADA3, DLL3, ALG13, HADHA, ETNK1, ARPC4, CD79A, ACAA1, MYEF2, PDPK1, PATZ1, SLCO5A1, CTCF, SMARCC1, APRT, HERC3, MAN2C1, SLC25A15, PHKB, SRP14, CDH13, RPS6KA4, PLCXD1, DCX,
BEST1, ZFTRAF1, SLC27A3, GABPB2, PABPC3, HYAL3, OAT, ZC3H13, CNGB3, CD52, GDPD3, TMA7, DYNC1H1, TPT1, PCNX2, CIAO3, ZNF471, SUCLA2, LTBP4, PDCD6IP, DOC2B, MYO9A, MAP6D1, RPS9, ESM1,
FAM50B, DNAH17, TRAIP, IL9, ROM1, RPS28, FCGR3B, RPL15, PLGLA, FFAR2, IDE, TRMT112, GSTZ1, SLCO1B1, MATK, MICAL3, SOX15, DSC3, SERPINF2, SPAST, NR2E3, ACIN1, CD247, PIGP, IP6K2,
MIP, ESD, WDR59, INPP5B, VPS28, THAP11, PABPC1, BAHD1, DNAJC17, TMEM87A, PIK3R5, CARD9, HNRNPL, OGG1, AGPS, CHST8, C5, PRDM14, PARP6, RNF123, FGF20, MYO10, MLST8, VGLL4, DSPP,
SPAG11B, NFRKB, ARTN, KLKB1, GRK1, RHCG, SCAMP5, HOXA3, GAP43
